Van Benthem-Driessen-Hanveld syndrome
Homo sapiens, Enrichr library Rare Diseases GeneRIF ARCHS4 Predictions

Set type: genes associated with a disease
Resource: https://www.ncbi.nlm.nih.gov/gene/about-generif

Genes (200):
FKBP10 INHBC SHC1 CDC42EP1 BOK PROC PXDC1 C1R ORM1 OGFR SLC4A2 HRG PCNX3 PRRC2A CYP8B1 TSKU SLC22A1 PLXNB2 MAT1A H6PD DAPK3 CHPF KNG1 PAH LAMP1
AKT1S1 LMNA C6 TMEM214 MYO1C VTN GCN1 NECTIN2 EPS8L2 CD151 ORM2 UGT2B4 ADH1B LRP1 SERPINC1 LRP10 ANGPTL3 AFM MYH9 CES1 CLUH NELFB CD81 SURF4 POFUT2
ANAPC2 HSD17B6 SEC61A1 FURIN SPSB1 ERGIC1 CDC42BPB SCAF1 BCAR1 LASP1 GRINA POR CYP2D6 TFE3 KIAA2013 CYP2A6 RXRA MOGS SLC2A2 HPR HDLBP P4HB ARFGAP1 ACSM5 KDM5C
SLC39A7 LAMC1 HAO1 MAPKAPK2 ANKRD52 PGAP6 SCRIB SERPINA4 SUPT6H SDF4 CUEDC1 ITIH4 ARG1 CENPB TMEM63B ITPKC INPPL1 GNB2 GANAB ALDH4A1 LMF2 SLC12A4 DAG1 KDELR1 CIC
RAB35 AKR1C4 OAF EIF4G1 PTK7 DVL3 SZRD1 CHPF2 TAOK2 APH1A PLG SEC16A PC PTPRF ZC3H7B ACTN4 LRP5 NFE2L1 CLPTM1 MAN1B1 NUCB1 MRC2 ADAM15 RAI1 SLCO1B1
LAMB2 PRKCSH CALR PTPN23 INTS1 RRBP1 SERPINH1 FLII SMG5 PIEZO1 EPHB4 TRAF7 TMPRSS6 SLC22A7 NCOR2 UPF1 DPYS U2AF2 VAV2 BAG6 GPR107 C1S APOC4-APOC2 NDST1 STEAP3
RP4-608O15.3 BAAT ABL1 SEPTIN9 HPX ITIH1 INF2 RAD23B CTNNA1 AP3D1 CAPNS1 F12 COL18A1 SBNO2 PHRF1 NACC1 FGFRL1 AGXT NAGLU AKT1 FLNA NIBAN2 CNOT12 UGT1A4 EPHX1
SLC2A4RG ERF NUMA1 HPD MGAT4B ACTN1 ZSWIM8 SLC38A10 TMEM259 CRTAP REXO1 CERS2 F2 HNRNPUL1 CYP2C9 TBC1D9B SNX33 BCL9L RUSF1 GIPC1 ZDHHC5 GAA SAA4 STRN4 PLOD1
